Set: blk
Organism: Homo sapiens
Source: Harmonizome dataset GeneRIF Biological Term Annotations
Set type: biological term
Association: gene-biological term associations from literature-supported statements describing functions of genes
Measurement: association by literature curation
BLK proto-oncogene, Src family tyrosine kinase. This gene encodes a nonreceptor tyrosine-kinase of the src family of proto-oncogenes that are typically involved in cell proliferation and differentiation. The protein has a role in B-cell receptor signaling and B-cell development. The protein also stimulates insulin synthesis and secretion in response to glucose and enhances the expression of several pancreatic beta-cell transcription factors. [provided by RefSeq, Aug 2010] (NCBI Entrez Gene Database, 640)

Genes (11):
BANK1, STAT4, PLCG2, EBF1, BLK, IRF5, RUNX1, IKZF1, FAM167A, ITGAM, ELF2
